microRNA set: UUGGGAA
Species: Mus musculus
Database: miEAA, miRBase Seed family mature

microRNAs (3):
mmu-miR-6352, mmu-miR-450a-1-3p, mmu-miR-450b-3p
